morphogenesis of an epithelial sheet
Bos taurus, Gene Ontology annotations

The process in which the anatomical structures of an epithelial sheet are generated and organized. An epithelial sheet is a flat surface consisting of closely packed epithelial cells.

Identifier: GO:0002011
Parent terms: is a morphogenesis of an epithelium
Child terms with annotated genes: pericardium morphogenesis (4); closure of optic fissure (1); epiboly (15)
Aspect: biological process
Evidence codes: IEA electronic annotation

Genes annotated directly (1):
- ARHGAP12 (Rho GTPase activating protein 12): involved in, IEA

Further genes annotated to more specific terms (20):
MMP12 BMP7 COL5A1 PHACTR4 FLRT3 RHOC MEGF8 ACVRL1 ITGA5 PLET1 LRG1 TBX20 ARHGAP35 HBEGF CD44 NOTCH1 ADAM17 TOR1A DDR1 RHOA
